Organism: Homo sapiens
Source: Harmonizome dataset GO Biological Process Annotations 2023
Set type: biological process
Association: gene-biological process associations from curated gene annotations
Measurement: association by literature curation

Genes (12):
- RAB34 (RAB34, member RAS oncogene family)
- RAB20 (RAB20, member RAS oncogene family)
- RAB7A (RAB7A, member RAS oncogene family)
- PLA2G5 (phospholipase A2 group V)
- PIKFYVE (phosphoinositide kinase, FYVE-type zinc finger containing)
- RAB7B (RAB7B, member RAS oncogene family)
- SYT7 (synaptotagmin 7)
- VIPAS39 (VPS33B interacting protein, apical-basolateral polarity regulator, spe-39 homolog)
- VPS33B (VPS33B late endosome and lysosome associated)
- RAB39A (RAB39A, member RAS oncogene family)
- ARL8B (ARF like GTPase 8B)
- CLN3 (CLN3 lysosomal/endosomal transmembrane protein, battenin)

Gene set: phagosome-lysosome fusion
The creation of a phagolysosome from a phagosome and a lysosome. (Gene Ontology, GO_0090385)
Link: http://amigo.geneontology.org/amigo/term/GO_0090385
